Organism: Mus musculus
Source: miEAA, miRWalk GO mature

microRNAs (3):
mmu-miR-124-3p, mmu-miR-133a-3p, mmu-miR-1a-3p

microRNA set: GO0060261 positive regulation of transcription initiation from rna polymerase ii promoter
